Organism: Homo sapiens
Source: Harmonizome
Gene-disease associations curated from genetic association studies

PTPN22 (lupus erythematosus; rheumatoid arthritis; sjogren's syndrome; diabetes, type 1; disease cluster belonging to disease group immune (Genetic Association Database))
LTA (sepsis; serum tumor necrosis factor-alpha levels; disease cluster belonging to disease group infection (Genetic Association Database))
MTHFR (acute lymphocytic leukemia; leukemia, myelogenous, chronic, bcr-abl positive; leukemia, myeloid, acute; leukemias, acute myeloblastic; precursor cell lymphoblastic leukemia-lymphoma; disease cluster belonging to disease group cancer (Genetic Association Database))
CYP2D6 (agitation; dyskinesia, drug-induced; psychomotor agitation; disease cluster belonging to disease group unknown (Genetic Association Database))
ACE (macroangiopathy and blood pressure; disease cluster belonging to disease group other (Genetic Association Database))
IL6R (receptors, interleukin-6; disease cluster belonging to disease group immune (Genetic Association Database))
CXCL8, VEGFA (colonic neoplasms; neoplasm recurrence, local; neovascularization, pathologic; disease cluster belonging to disease group cancer (Genetic Association Database))
CFTR, SPINK1 (cystic fibrosis; pancreatitis, chronic; disease cluster belonging to disease group other (Genetic Association Database))
TLR2 (chlamydia infections; genital diseases, female; disease cluster belonging to disease group infection (Genetic Association Database))
MTHFR (adenomatous polyps; colorectal neoplasms; hyperplasia; disease cluster belonging to disease group cancer (Genetic Association Database))
IL4 (aggressive periodontitis; alveolar bone loss; dental plaque; disease susceptibility; gingival hemorrhage; periodontal attachment loss; periodontal pocket; periodontitis; periodontitis, juvenile; disease cluster belonging to disease group infection (Genetic Association Database))
ATP1A2 (familial hemiplegic migraine and benign familial infantile convulsions; disease cluster belonging to disease group other (Genetic Association Database))
G6PD (glucosephosphate dehydrogenase deficiency; hemolysis; jaundice, neonatal; neonatal jaundice; disease cluster belonging to disease group metabolic (Genetic Association Database))
APOA4 (changes in the concentration of apo b- and apo a-i-containing lipoproteins; disease cluster belonging to disease group metabolic (Genetic Association Database))
SLC25A13 (citrullinemia, adult-onset type ii)
APOE (cerebral amyloid angiopathy; plaque, amyloid; disease cluster belonging to disease group cardiovascular (Genetic Association Database))
AANAT, PER1 (delayed sleep phase syndrome; disease cluster belonging to disease group neurological (Genetic Association Database))
NEUROD1 (diabetes, type 2; diabetes, gestational; disease cluster belonging to disease group metabolic (Genetic Association Database))
SLC26A4 (thyroid function; Physiological activity and functions of the highly vascular thyroid gland, such as producing the thyroid hormones which are concerned in regulating the metabolic rate of the body. (Experimental Factor Ontology, EFO_0004296))
AGT, TGFB1, TGFB3 (hypertension; hypertrophy, left ventricular; left ventricular hypertrophy; ventricular dysfunction, left; disease cluster belonging to disease group cardiovascular (Genetic Association Database))
ABCC8 (high insulin concentrations in non-diabetic mexican ameri; disease cluster belonging to disease group other (Genetic Association Database))
MBL2 (asthma; hypersensitivity; respiratory tract infections; disease cluster belonging to disease group immune (Genetic Association Database))
OPRM1 (pain response; disease cluster belonging to disease group neurological (Genetic Association Database))
AAK1, ATF6, DSG3, OCA2, PRRG4, QSER1 (parkinson's disease (age of onset); disease cluster belonging to disease group neurological (Genetic Association Database))
BRCA1, BRCA2, MDM2 (breast neoplasms; cell transformation, neoplastic; ovarian neoplasms; disease cluster belonging to disease group cancer (Genetic Association Database))
IL1B, IL1RN, IL6, TNF (dermatitis, allergic contact; dermatitis, atopic; eczema allergic; disease cluster belonging to disease group immune (Genetic Association Database))
GSTM1, GSTP1, GSTT1, IL1B, IL1RN (lymphoma, b-cell, marginal zone; mucosa-associated lymphoid tissue lymphoma; stomach neoplasms; disease cluster belonging to disease group cancer (Genetic Association Database))
ADRB2, IL4R, LDLR, TNF, VCAM1 (stroke; sickle cell anemia; disease cluster belonging to disease group cardiovascular (Genetic Association Database))
ESR1 (calcium excretion; disease cluster belonging to disease group other (Genetic Association Database))
DNMT3B (carcinoma; esophageal neoplasms; disease cluster belonging to disease group cancer (Genetic Association Database))

Collection: GAD Gene-Disease Associations
